Organism: Canis lupus familiaris
Source: Gene Ontology annotations
Aspect: biological process
Evidence codes: IEA electronic annotation

Genes annotated directly (3):
- SLAMF8 (SLAM family member 8): involved in, IEA
- FFAR2 (free fatty acid receptor 2): involved in, IEA
- ALOX5 (arachidonate 5-lipoxygenase): involved in, IEA

GO term: leukocyte chemotaxis involved in inflammatory response
The movement of an immune cell in response to an external stimulus contributing to an inflammatory response.
Identifier: GO:0002232
Parent terms: is a leukocyte migration involved in inflammatory response; is a leukocyte chemotaxis
